Transcription factor: ATF3 (activating transcription factor 3)
Species: Homo sapiens
Database: TFLink, small-scale evidence

Targets (18):
- ADIPOR1 (adiponectin receptor 1): chromatin immunoprecipitation assay, inferred by curator [GTRD, ReMap, TRRUST]; PMID 29087512, 29126285, 27924024, 20696134
- ADIPOR2 (adiponectin receptor 2): chromatin immunoprecipitation assay, inferred by curator [GTRD, ReMap, TRRUST]; PMID 29087512, 29126285, 27924024, 20696134
- AK4 (adenylate kinase 4): chromatin immunoprecipitation assay, inferred by curator [GTRD, ReMap, TRRUST]; PMID 29087512, 23002211, 29126285, 27924024
- ASNS (asparagine synthetase (glutamine-hydrolyzing)): chromatin immunoprecipitation assay, inferred by curator [GTRD, HTRI, ReMap, TRED, TRRUST]; PMID 15385533, 29126285, 18840095, 12881527, 27924024, 17202159 and 2 more
- CCL5 (C-C motif chemokine ligand 5): electrophoretic mobility shift assay, inferred by curator [HTRI, TRRUST]; PMID 29087512, 10760799, 22900683
- CD82 (CD82 molecule): chromatin immunoprecipitation assay, inferred by curator [GTRD, TRRUST]; PMID 21454613, 29087512, 27924024
- DDIT3 (DNA damage inducible transcript 3): chromatin immunoprecipitation assay, inferred by curator [GTRD, ReMap, TRRUST]; PMID 27924024, 29087512, 29126285, 22753726
- GCLC (glutamate-cysteine ligase catalytic subunit): chromatin immunoprecipitation assay, inferred by curator [GTRD, ReMap, TFactS_via_DoRothea]; PMID 22761861, 15629866, 29126285, 27924024
- GDF15 (growth differentiation factor 15): chromatin immunoprecipitation assay, inferred by curator [GTRD, ReMap, TRRUST]; PMID 15670751, 29087512, 29126285, 27924024
- ID1 (inhibitor of DNA binding 1): chromatin immunoprecipitation assay, inferred by curator [FANTOM4_via_DoRothEA, GTRD, ReMap, TRRUST]; PMID 29126285, 12718878, 20211142, 20565867, 27924024, 29087512
- IFNG (interferon gamma): inferred by curator [TRRUST]; PMID 20304822, 29087512
- LDLR (low density lipoprotein receptor): chromatin immunoprecipitation assay, inferred by curator [GTRD, HTRI, ReMap, TRRUST]; PMID 29126285, 21294679, 27924024, 29087512, 22900683
- MMP2 (matrix metallopeptidase 2): chromatin immunoprecipitation assay, inferred by curator [GTRD, TRRUST]; PMID 11792711, 15102941, 29087512, 27924024
- PCLAF (PCNA clamp associated factor): chromatin immunoprecipitation assay, inferred by curator [GTRD, ReMap, TRRUST]; PMID 19219066, 29087512, 29126285, 27924024
- PENK (proenkephalin): chromatin immunoprecipitation assay, inferred by curator [GTRD, TRRUST]; PMID 7935470, 29087512, 27924024
- SELE (selectin E): chromatin immunoprecipitation assay, inferred by curator [ReMap, TRRUST]; PMID 29126285, 29087512, 10964678
- STAT3 (signal transducer and activator of transcription 3): chromatin immunoprecipitation assay, inferred by curator [GTRD, IntAct_via_DoRothEA, ReMap]; PMID 25096061, 29126285, 27924024, 24234451
- TP53 (tumor protein p53): chromatin immunoprecipitation assay, inferred by curator [GTRD, ReMap, TRRUST]; PMID 29126285, 12372430, 17108111, 18431400, 22991139, 27924024 and 1 more
